Gene list: TG(24:1(15Z)/22:1(13Z)/22:4(7Z,10Z,13Z,16Z))
Species: Homo sapiens
Database: Harmonizome dataset HMDB Metabolites of Enzymes
Link: http://www.hmdb.ca/metabolites/HMDB52132
Set type: metabolite
Association: protein-metabolite associations by manual literature curation
Measurement: association by literature curation

Genes (34):
- PNLIPRP2 (pancreatic lipase related protein 2 (gene/pseudogene))
- MOGAT1 (monoacylglycerol O-acyltransferase 1)
- APOE (apolipoprotein E)
- APOC3 (apolipoprotein C3)
- APOA4 (apolipoprotein A4)
- MOGAT3 (monoacylglycerol O-acyltransferase 3)
- LIPE (lipase E, hormone sensitive type)
- LIPG (lipase G, endothelial type)
- MGLL (monoglyceride lipase)
- LIPF (lipase F, gastric type)
- PNPLA3 (patatin like domain 3, 1-acylglycerol-3-phosphate O-acyltransferase)
- CEL (carboxyl ester lipase)
- CPT1A (carnitine palmitoyltransferase 1A)
- CES1 (carboxylesterase 1)
- CD36 (CD36 molecule (CD36 blood group))
- SLC27A1 (solute carrier family 27 member 1)
- MOGAT2 (monoacylglycerol O-acyltransferase 2)
- P4HB (prolyl 4-hydroxylase subunit beta)
- APOA1 (apolipoprotein A1)
- PNLIP (pancreatic lipase)
- APOA5 (apolipoprotein A5)
- PNLIPRP1 (pancreatic lipase related protein 1)
- CPT1B (carnitine palmitoyltransferase 1B)
- APOB (apolipoprotein B)
- DGAT1 (diacylglycerol O-acyltransferase 1)
- CPT2 (carnitine palmitoyltransferase 2)
- CETP (cholesteryl ester transfer protein)
- MTTP (microsomal triglyceride transfer protein)
- LIPC (lipase C, hepatic type)
- PNPLA4 (patatin like domain 4, phospholipase and triacylglycerol lipase)
- LPL (lipoprotein lipase)
- DGAT2 (diacylglycerol O-acyltransferase 2)
- LIPA (lipase A, lysosomal acid type)
- PLB1 (phospholipase B1)
